Organism: Xenopus laevis
Source: Alliance of Genome Resources disease annotations
Evidence codes: IEA electronic annotation

Associated genes (6):
- crkl.S (v-crk avian sarcoma virus CT10 oncogene homolog-like S homeolog): marker via orthology, IEA based on CRKL (Hsa)
- anxa7.L (annexin A7 L homeolog): marker via orthology, IEA based on ANXA7 (Hsa)
- srsf6.S (serine/arginine-rich splicing factor 6 S homeolog): marker via orthology, IEA based on SRSF6 (Hsa)
- anxa7.S (annexin A7 S homeolog): marker via orthology, IEA based on ANXA7 (Hsa)
- srsf6.L (serine/arginine-rich splicing factor 6 L homeolog): marker via orthology, IEA based on SRSF6 (Hsa)
- crkl.L (v-crk avian sarcoma virus CT10 oncogene homolog-like L homeolog): marker via orthology, IEA based on CRKL (Hsa)

Further genes annotated to more specific terms (87):
- gli1.L (GLI family zinc finger 1 L homeolog)
- ddx5.S (DEAD-box helicase 5 S homeolog)
- braf.L (B-Raf proto-oncogene, serine/threonine kinase L homeolog)
- fancd2.L (FA complementation group D2 L homeolog)
- bap1.S (BRCA1 associated deubiquitinase 1 S homeolog)
- tgfbr1.L (transforming growth factor beta receptor I L homeolog)
- agt.L (angiotensinogen L homeolog)
- xrcc6.L (X-ray repair complementing defective repair in Chinese hamster cells 6 L homeolog)
- aff4.L (AF4/FMR2 family member 4 L homeolog)
- sufu.S (SUFU negative regulator of hedgehog signaling S homeolog)
- ptch1.S (patched 1 S homeolog)
- spa17.L (sperm autoantigenic protein 17 L homeolog)
- oca2.L (oculocutaneous albinism II L homeolog)
- gli1.S (GLI family zinc finger 1 S homeolog)
- ctcf.S (CCCTC-binding factor S homeolog)
- ddx5.L (DEAD-box helicase 5 L homeolog)
- ptch2.S (patched 2 S homeolog)
- mitf.L (melanocyte inducing transcription factor L homeolog)
- stat3.L (signal transducer and activator of transcription 3 gene 1 L homeolog)
- ptch2.L (patched 2 L homeolog)
- tert.L (telomerase reverse transcriptase L homeolog)
- ogg1.L (8-oxoguanine DNA glycosylase L homeolog)
- bap1.L (BRCA1 associated deubiquitinase 1 L homeolog)
- cd40.L (CD40 molecule, TNF receptor superfamily member 5 L homeolog)
- tyr.S (tyrosinase S homeolog)
- gstm1.S (glutathione S-transferase mu 1 S homeolog)
- shh.L (sonic hedgehog L homeolog)
- ctla4.S (cytotoxic T-lymphocyte associated protein 4 S homeolog)
- pik3ca.L (phosphatidylinositol-4,5-bisphosphate 3-kinase catalytic subunit alpha L homeolog)
- ptch1.L (patched 1 L homeolog)
- ctla4.L (cytotoxic T-lymphocyte associated protein 4 L homeolog)
- knstrn.L (kinetochore localized astrin (SPAG5) binding protein L homeolog)
- xrcc3.L (X-ray repair complementing defective repair in Chinese hamster cells 3 L homeolog)
- tp53.S (tumor protein p53 S homeolog)
- cdk4.S (cyclin-dependent kinase 4 S homeolog)
- stk11.L (serine/threonine kinase 11 L homeolog)
- fgfr3.L (fibroblast growth factor receptor 3 (achondroplasia, thanatophoric dwarfism) L homeolog)
- tyr.L (tyrosinase L homeolog)
- mc1r.S (melanocortin 1 receptor S homeolog)
- ctcf.L (CCCTC-binding factor L homeolog)
- pdcd4.S (programmed cell death 4 S homeolog)
- tp53.L (tumor protein p53 L homeolog)
- fgfr3.S (fibroblast growth factor receptor 3 (achondroplasia, thanatophoric dwarfism) S homeolog)
- pik3ca.S (phosphatidylinositol-4,5-bisphosphate 3-kinase catalytic subunit alpha S homeolog)
- braf.S (B-Raf proto-oncogene, serine/threonine kinase S homeolog)
- hif1a.S (hypoxia inducible factor 1 subunit alpha S homeolog)
- mitf.S (melanocyte inducing transcription factor S homeolog)
- smo.L (smoothened, frizzled class receptor L homeolog)
- rpe65.S (retinal pigment epithelium-specific protein 65kDa S homeolog)
- eml1.S (EMAP like 1 S homeolog)
- spa17.S (sperm autoantigenic protein 17 S homeolog)
- mmp9.S (matrix metallopeptidase 9 gene 1 S homeolog)
- arhgap44.S (Rho GTPase activating protein 44 S homeolog)
- gstt1.L (glutathione S-transferase theta 1 L homeolog)
- mc1r.L (melanocortin 1 receptor L homeolog)
- xrcc5.L (X-ray repair complementing defective repair in Chinese hamster cells 5 L homeolog)
- pdcd4.L (programmed cell death 4 L homeolog)
- ddr1.S (discoidin domain receptor tyrosine kinase 1 S homeolog)
- agt.S (angiotensinogen S homeolog)
- rasa1.L (RAS p21 protein activator (GTPase activating protein) 1 L homeolog)
- aff4.S (AF4/FMR2 family member 4 S homeolog)
- eml1.L (EMAP like 1 L homeolog)
- chaf1b.L (chromatin assembly factor 1 subunit B L homeolog)
- pot1.L (protection of telomeres 1 L homeolog)
- fanca.L (FA complementation group A L homeolog)
- cd40.S (CD40 molecule, TNF receptor superfamily member 5 S homeolog)
- ddr1.L (discoidin domain receptor tyrosine kinase 1 L homeolog)
- ret.S (ret proto-oncogene S homeolog)
- mmp9.2.L (matrix metallopeptidase 9 gene 2 L homeolog)
- arhgap44.L (Rho GTPase activating protein 44 L homeolog)
- sufu.L (SUFU negative regulator of hedgehog signaling L homeolog)
- shh.S (sonic hedgehog S homeolog)
- smo.S (smoothened, frizzled class receptor S homeolog)
- mmp9.2.S (matrix metallopeptidase 9 gene 2 S homeolog)
- vdr.L (vitamin D receptor L homeolog)
- rpe65.L (retinal pigment epithelium-specific protein 65kDa L homeolog)
- vdr.S (vitamin D receptor S homeolog)
- mmp2.S (matrix metallopeptidase 2 S homeolog)
- hif1a.L (hypoxia inducible factor 1 subunit alpha L homeolog)
- tgfbr1.S (transforming growth factor beta receptor I S homeolog)
- crnkl1.S (crooked neck pre-mRNA splicing factor 1 S homeolog)
- ret.L (ret proto-oncogene L homeolog)
- mmp1.L (matrix metallopeptidase 1 L homeolog)
- rasa1.S (RAS p21 protein activator (GTPase activating protein) 1 S homeolog)
- mmp1.S (matrix metallopeptidase 1 S homeolog)
- brca2.L (BRCA2, DNA repair associated L homeolog)
- stk11.S (serine/threonine kinase 11 S homeolog)

Disease: skin cancer
An integumentary system cancer located in the skin that is the uncontrolled growth of abnormal skin cells.
Identifier: DOID:4159
Synonyms: cancer of skin; cancer of the skin; CA - skin cancer; malignant neoplasm of skin; melanoma and non-melanoma skin cancer; skin cancers
Parent terms: is a integumentary system cancer; is a Skin Neoplasms
Child terms with annotated genes: skin carcinoma (42); skin melanoma (50)
